# lipid-linked peptidoglycan transport

Organism: Escherichia coli K-12
Source: Gene Ontology annotations
Aspect: biological process
Evidence codes: IBA biological aspect of ancestor; IDA direct assay; IEA electronic annotation; IMP mutant phenotype

The directed movement of lipid-linked peptidoglycans into, out of or within a cell, or between cells, by means of some agent such as a transporter or pore.

Genes annotated directly (3):
- ftsW (peptidoglycan glycosyltransferase FtsW): involved in, IEA
- mrdB (peptidoglycan glycosyltransferase MrdB): involved in, IEA
- murJ (lipid II flippase MurJ): acts upstream of or within, IMP PMID:18832143; IDA PMID:25013077 | involved in, IBA; IEA

Identifier: GO:0015836
Synonyms: lipid-linked murein transport
Parent terms: is a peptidoglycan transport
